Ganglioside GM3 (d18:0/22:1(13Z))
Homo sapiens, Harmonizome dataset HMDB Metabolites of Enzymes

Link: http://www.hmdb.ca/metabolites/HMDB11921
Set type: metabolite
Association: protein-metabolite associations by manual literature curation
Measurement: association by literature curation

Genes (39):
B3GALT5 B3GNT5 CD1A CD1B CD1C CD1D CD1E CPTP GBA2 GBGT1 GLTP GLTPD2 GM2A GPAA1 LBP NPC2 PIGA PIGB PIGC PIGF PIGG PIGH PIGK PIGL PIGM
PIGN PIGO PIGP PIGQ PIGS PIGT PIGU PIGV PIGW PIGX PIGY PIGZ PLEKHA8 PLEKHA8P1
